Septohippocampal nucleus
Mus musculus, Enrichr library Allen Brain Atlas

Set type: genes expressed above or below the brain average in a brain structure
Resource: http://www.brain-map.org/

Up-regulated or higher (301):
4933427D14Rik, Acvrl1, Adck5, Afg1l, Akap14, Akap3, Aldob, Alkbh1, Alpk3, Alx3, Ambp, Ankrd17, Ankrd53, Ano1, Ano2, Ap1g2, Ap1m2, Apcs, Apold1, Aqp8, Arhgap25, Armc10, Art3, Asb11, Asb4,
Aspm, Astl, Atg9b, Atp2b4, B4galt2, Bard1, Bcl2a1a, Bdnf, Bhlhb9, Bpifa2, C11ORF91, C12ORF60, C17ORF89, C19ORF18, C1qtnf3, C5ORF45, C9ORF116, C9ORF43, Cacna2d2, Cacng8, Ccdc146, Ccl5, Ccnd2, Ccnyl1, Cd274,
Cdc14b, Cdkl4, Ceacam20, Cenpo, Chmp6, Chn2, Chst10, Clec12a, Clec1b, Clec4a2, Clhc1, Clic4, Cnga1, Cnmd, Col15a1, Col25a1, Col9a3, Cotl1, Cplx3, Cpne4, Cpne8, Crhbp, Csn3, Cspp1, Cst6,
Cuzd1, Cxcl14, CYP2C9, Cysltr2, Dcst1, Dcstamp, Dgkb, Dgkg, Dlx6, Dnajc19, Dock10, Dock4, Dtl, Dut, Efhc1, Egfl6, Elf3, Elp4, Eml3, Enpp4, Entpd8, Epcam, Eri1, Ets2, Faim,
Fer1l5, Fhit, Frzb, Fut7, G3bp1, Gad2, Gadd45g, Galnt13, Galnt7, Gdpd2, Gdpd4, Gjb4, Gk2, Glp1r, Gpa33, Gpr141, Gpr3, Gprc5a, Grip1, Grk5, Guf1, Heatr1, Hebp2, HIST2H3A, Hmcn1,
Hmgn1, Hsd17b14, Htr1a, Hunk, Igbp1, Igsf1, Il1rl1, Il20, Il31ra, Il4i1, Il5, Ing2, Inhbc, Iqcf1, Itgb3bp, Itih2, Kank1, Kcnh6, Kcnj2, Kcnk9, KIAA0825, Klhl10, Knl1, Krt17, Krt71,
Large2, Lins1, Lipf, Lman1l, Lmnb1, Lmx1b, Lnx2, Lonrf3, Lrch4, Lrp4, Ltbp1, Ltk, Ly6g6c, Lypd1, Mamstr, Man1a, Mctp1, Mga, Mid2, Mlana, Mnx1, Mon1b, Mrgprd, Mtx2, Myo10,
Myo1a, Myo3a, Myo5b, Nab1, Neil2, Nfe2l3, Nmrk2, Nos2, Notch3, Nr0b2, Nsun3, Nxph2, Ocel1, Odad2, Or1n2, Or4k5, Or52l1, OR7C1, OR8H1, Osbpl11, Palmd, Pcdha1, Pcdhgb4, Pcsk5, Pde9a,
Pex12, Pgap1, Pgls, Pglyrp3, Pip5k1b, Plb1, Plch1, Ccn3, Pm20d2, Pnoc, Pnpla5, Polr1d, Ppil6, Ppp1r16a, Ppp1r35, Prc1, Prf1, Prkcd, Prkx, Prpsap1, Psma8, Ptger3, Ptpmt1, Pyy, Qsox2,
Rab8b, Rabif, Rac3, Ranbp17, Rarres2, Rbbp6, Rbm19, Rerg, Rest, Rgs2, Rhpn1, Ripor2, Ripor3, Rnf183, Rnf20, Rwdd2a, Sash1, Scgb3a2, Scn3a, Scn5a, Sema5a, Serinc5, Sh2d6, Slc10a7, Slc12a1,
Slc25a29, Slc35f1, Slc36a4, Slc38a9, Slc44a5, Slc8a1, Smc4, Smurf2, Sox2, Sp8, STRA13, Sulf2, Sun3, Syt4, Taar6, Tbc1d12, Tceanc, Tcf12, Tdrd7, Polk, Tent4b, Tfap2e, Tfpi2, Tgds, Thbs4,
Thrb, Tm4sf20, Tmem69, Tpo, Trim31, Trim40, Trp53, Trpc4, Tyk2, Ube2u, Uhrf2, Unc45b, Usp37, Usp42, Vdr, Wdr25, Wif1, Zbtb33, Zc4h2, Zdhhc11, Zdhhc7, Zfp521, Zfp667, Zfp786, Zic1,
Zic2

Down-regulated or lower (300):
Aaas Abcc10 Acss3 Adcyap1 Adpgk Adra2c Aen Afp AKR1C4 Als2cl Ankrd33 Anxa1 Ap4b1 Ap4e1 Apol6 Arhgap24 Armc7 Arrdc2 Atp5mc1 Atp6v1g3 B4galt4 Bdkrb2 Blmh Bola3 Borcs8
C15ORF61 C16ORF93 C1ql4 C1rl C2cd3 C5ORF22 C6ORF211 C7ORF55 C8ORF33 C9ORF114 C9ORF156 Cabp4 Capn3 Cpb1 Ccdc127 Ccdc22 Ccdc63 Ccdc82 Ccne1 Cd200r1 Cd40 Cdhr2 Cdk2ap1 Cenpq Ciao3
Cib3 Clcnka Cldn16 Col9a2 Commd9 Cpa2 Crisp1 Crygs Csad Csrnp1 Csrp3 Ctbs Cyp1a2 Cyp2r1 Cyth4 Ddx46 Dele1 Dmrta1 Dnajc12 Dpy19l4 Dram2 Dtx3l Edf1 Edn2 Efcab9
Efl1 Ei24 Esrp2 Evx2 Extl2 Fam199x Fam89b Fanca Fasl Fat1 Fbxl8 Fcgbp Fcrl1 Fes Fkbp14 Fut2 Fzd9 G2e3 G6pc1 Galk1 Gfra4 Ggct Ggh Gins4 Glis3
Glrx3 Gmds Gnat3 Gpatch3 Gpld1 Gpr151 Gpr87 Greb1 Grxcr1 Gtf2a1l Guca2b Gzmk Hlcs Hmg20b Hnrnpa2b1 Hps6 Hspb1 Hus1b Hyal2 Idi1 Ifit2 Igf2bp2 Igf2bp3 Ikbkb Il36g
Il6st Irf9 Itk Itprid1 Izumo3 Jrk Kcnn1 Klhl1 Krt16 Krt34 Krt80 Lamtor2 Lck Lhpp Lig3 Lipi Lipm Lipn LOC101928761 Lrrn4 Lrriq4 Lrrn4cl Lsm14b Lvrn Lyrm1
Marchf10 Mastl Mbnl3 Mettl15 Mettl6 Mgarp Mob2 Mos Mrgprx2 Mrps35 Mthfs Mybph Mypn Napsa Ndufb3 Neu2 Nit2 Nkapl Nlrc3 Nmrk1 Nsrp1 Nudt17 Nudt5 Oca2 Ogg1
Opa3 OR11A1 Or51f2 Or52j3 Oxsm Papolb Pappa Parp10 Pax5 Pcdhb11 Pfas Pgd Pla2g5 Plcb2 Plekhg4 Pnmt Pnpla2 Pnpla3 Pnpla7 Pou2af1 Ppcs Ppp1r14d Ppp4r1 Prkd1 Prkg2
Prox2 Psen2 Pskh1 Psmb3 Ptgis Ptpn22 Ptprcap Rabl2 Rabl3 Rap1gap2 Rbm8a Rbpms2 Riiad1 Rnd1 Rnf170 Rnf222 Rnh1 Rps13 Rwdd3 Samd15 Sash3 Scx Sdsl SERHL2 Sftpd
Shbg Sirt3 Sla2 Slc19a2 Slc25a20 Slc39a13 Slc39a8 Slc41a2 Slc43a1 Slc7a10 Smpdl3b Smyd1 Snx31 Sox21 Spdya Spg7 Spice1 Spz1 Sstr3 Stat1 Sycn Synrg Syt15 Taar2 Tal2
Tap1 Tas2r146-ps1 Tbrg4 Tdrd9 Tfap2c Tfb1m Tgfbr3 Tgif1 Tgm6 Thsd1 Tigd2 Tigd5 Tmc5 Tmem134 Tmem97 Top3a Trim42 Tspan12 Tstd1 Ttbk1 Ttc33 Txnl4a Tyw1 Ube2d2a Ube2f
Ube2r2 Uck2 Umod Ush1c Ush2a Utp11 Vsig1 Vwc2 Wnt1 Wnt10b Yipf6 Zc3h8 Zdhhc12 Zfhx4 Zfp112 Zfp202 Zfp322a Zfp36l2 Zfp507 Zfp512 Zfp92 ZNF35 ZNF559-ZNF177 ZNF777 Zscan30
